# GSK2228768A

Organism: Homo sapiens
Source: Probes & Drugs

Targets (8):
- AAK1 (AP2 associated kinase 1): inhibitor; biochemical pActivity 6.13
- COX5A (cytochrome c oxidase subunit 5A): inhibitor; biochemical pActivity 5.97
- DCTPP1 (dCTP pyrophosphatase 1): inhibitor; biochemical pActivity 5.77
- NME2 (NME/NM23 nucleoside diphosphate kinase 2): inhibitor; biochemical pActivity 5.86
- PDPK1 (3-phosphoinositide dependent protein kinase 1): biochemical pActivity 6.6
- PIM2 (Pim-2 proto-oncogene, serine/threonine kinase): inhibitor; biochemical pActivity 5.85
- SMC4 (structural maintenance of chromosomes 4): inhibitor; biochemical pActivity 5.69
- STK26 (serine/threonine kinase 26): inhibitor; biochemical pActivity 5.88
